# T cell apoptotic process (GO:0070231)

Organism: Mus musculus
Source: miEAA, GO Annotations indirect mature

microRNAs (70):
- mmu-miR-466m-3p
- mmu-miR-377-3p
- mmu-miR-1941-5p
- mmu-miR-322-5p
- mmu-miR-124-3p
- mmu-miR-3102-3p
- mmu-miR-15b-5p
- mmu-miR-511-3p
- mmu-miR-541-5p
- mmu-miR-449a-5p
- mmu-miR-21a-5p
- mmu-miR-9-5p
- mmu-miR-654-3p
- mmu-miR-1907
- mmu-miR-3098-3p
- mmu-miR-1904
- mmu-miR-24-3p
- mmu-miR-15a-5p
- mmu-miR-216b-5p
- mmu-miR-344-3p
- mmu-miR-466k
- mmu-miR-466d-5p
- mmu-miR-3105-3p
- mmu-miR-497a-5p
- mmu-miR-5135
- mmu-miR-466l-5p
- mmu-miR-3089-5p
- mmu-miR-374b-5p
- mmu-miR-17-5p
- mmu-miR-129-5p
- mmu-miR-7b-5p
- mmu-miR-429-3p
- mmu-miR-340-5p
- mmu-miR-29b-3p
- mmu-miR-344c-3p
- mmu-miR-1195
- mmu-miR-1187
- mmu-miR-181a-5p
- mmu-miR-210-3p
- mmu-miR-342-3p
- mmu-miR-501-3p
- mmu-miR-466p-5p
- mmu-miR-503-5p
- mmu-miR-466i-5p
- mmu-miR-324-3p
- mmu-miR-466e-5p
- mmu-miR-10a-5p
- mmu-miR-1199-5p
- mmu-miR-204-5p
- mmu-miR-466a-5p
- mmu-miR-338-5p
- mmu-miR-155-5p
- mmu-miR-27a-3p
- mmu-miR-16-5p
- mmu-miR-466o-3p
- mmu-miR-466q
- mmu-miR-34a-5p
- mmu-miR-466i-3p
- mmu-miR-195a-5p
- mmu-miR-466f-3p
- mmu-miR-3093-5p
- mmu-miR-329-3p
- mmu-miR-23a-3p
- mmu-miR-106b-5p
- mmu-miR-362-3p
- mmu-miR-3071-5p
- mmu-miR-1896
- mmu-miR-1188-5p
- mmu-miR-878-5p
- mmu-miR-500-3p
